Homologous_recombination_deficiency_WTS_UMCCR
Homo sapiens, PanelApp Australia gene panels (green: diagnostic grade; amber: borderline; red: low evidence)

Parent terms: is a Cancer

Genes on the panel (36):
- ARID1A (AT-rich interaction domain 1A): green, (unknown)
- ATM (ATM serine/threonine kinase): green, (unknown)
- ATR (ATR checkpoint kinase): green, (unknown)
- ATRX (ATRX chromatin remodeler): green, (unknown)
- BAP1 (BRCA1 associated deubiquitinase 1): green, (unknown)
- BARD1 (BRCA1 associated RING domain 1): green, (unknown)
- BLM (BLM RecQ like helicase): green, (unknown)
- BRCA1 (BRCA1 DNA repair associated): green, (unknown)
- BRCA2 (BRCA2 DNA repair associated): green, (unknown)
- BRIP1 (BRCA1 interacting DNA helicase 1): green, (unknown)
- CHEK1 (checkpoint kinase 1): green, (unknown)
- CHEK2 (checkpoint kinase 2): green, (unknown)
- FAAP20 (FA core complex associated protein 20): green, (unknown)
- FAN1 (FANCD2 and FANCI associated nuclease 1): green, (unknown)
- FANCA (FA complementation group A): green, (unknown)
- FANCC (FA complementation group C): green, (unknown)
- FANCD2 (FA complementation group D2): green, (unknown)
- FANCE (FA complementation group E): green, (unknown)
- FANCF (FA complementation group F): green, (unknown)
- FANCG (FA complementation group G): green, (unknown)
- FANCL (FA complementation group L): green, (unknown)
- FANCM (FA complementation group M): green, (unknown)
- MGMT (O-6-methylguanine-DNA methyltransferase): green, (unknown)
- MRE11 (MRE11 double strand break repair nuclease): green, (unknown)
- NBN (nibrin): green, (unknown)
- PALB2 (partner and localizer of BRCA2): green, (unknown)
- POLQ (DNA polymerase theta): green, (unknown)
- PTEN (phosphatase and tensin homolog): green, (unknown)
- RAD50 (RAD50 double strand break repair protein): green, (unknown)
- RAD51B (RAD51 paralog B): green, (unknown)
- RAD51C (RAD51 paralog C): green, (unknown)
- RAD51D (RAD51 paralog D): green, (unknown)
- RAD54L (RAD54 like): green, (unknown)
- RPA1 (replication protein A1): green, (unknown)
- SEM1 (SEM1 26S proteasome subunit): green, (unknown)
- WRN (WRN RecQ like helicase): green, (unknown)
